# MP:0003987 small vestibular ganglion

Organism: Mus musculus
Source: Enrichr library MGI Mammalian Phenotype 2017
Set type: genes associated with a phenotype

Genes (9):
- Ntf5 (neurotrophin 5)
- Pax2 (paired box 2)
- Gabrb3 (GABRB3, gamma-aminobutyric acid type A receptor subunit beta 3)
- Slitrk6 (SLIT and NTRK-like family, member 6)
- Pou4f3 (POU domain, class 4, transcription factor 3)
- Bdnf (brain derived neurotrophic factor)
- Ntrk3 (neurotrophic tyrosine kinase, receptor, type 3)
- Ntrk2 (neurotrophic tyrosine kinase, receptor, type 2)
- Tbx10 (T-box 10)
